# T-helper 2 cell differentiation (GO:0045064)

Organism: Homo sapiens
Source: miEAA, GO Annotations indirect mature

microRNAs (168):
hsa-miR-6850-3p, hsa-miR-193a-3p, hsa-miR-92a-2-5p, hsa-miR-1178-5p, hsa-miR-374a-5p, hsa-miR-4652-5p, hsa-miR-335-5p, hsa-miR-423-3p, hsa-miR-302c-5p, hsa-miR-1250-3p, hsa-miR-200a-3p, hsa-miR-4674, hsa-miR-6748-5p, hsa-let-7d-5p, hsa-miR-8085, hsa-miR-302c-3p, hsa-miR-4670-3p, hsa-miR-34b-5p, hsa-miR-3121-5p, hsa-miR-6878-5p, hsa-miR-5047, hsa-miR-4665-5p, hsa-miR-6756-5p, hsa-miR-129-1-3p, hsa-miR-3926,
hsa-miR-636, hsa-miR-218-5p, hsa-miR-671-5p, hsa-miR-195-5p, hsa-miR-17-5p, hsa-miR-150-3p, hsa-miR-6759-3p, hsa-miR-320a-3p, hsa-miR-34a-5p, hsa-miR-3918, hsa-miR-4723-5p, hsa-miR-6871-5p, hsa-miR-589-3p, hsa-miR-5681a, hsa-miR-3184-5p, hsa-miR-759, hsa-miR-4778-5p, hsa-miR-129-2-3p, hsa-miR-6873-5p, hsa-miR-6134, hsa-miR-6895-5p, hsa-miR-6766-5p, hsa-miR-6813-5p, hsa-miR-2052, hsa-miR-7974,
hsa-miR-16-5p, hsa-miR-198, hsa-miR-5698, hsa-miR-4768-5p, hsa-miR-6739-5p, hsa-miR-6735-5p, hsa-miR-6085, hsa-miR-3143, hsa-miR-6745, hsa-miR-541-3p, hsa-miR-1275, hsa-miR-6788-5p, hsa-miR-24-3p, hsa-miR-4632-5p, hsa-miR-6731-5p, hsa-miR-6846-5p, hsa-miR-150-5p, hsa-miR-27a-3p, hsa-miR-1180-3p, hsa-miR-107, hsa-miR-503-3p, hsa-miR-4452, hsa-miR-6848-5p, hsa-miR-4525, hsa-miR-6743-3p,
hsa-miR-106a-5p, hsa-miR-486-3p, hsa-miR-185-3p, hsa-miR-25-5p, hsa-miR-503-5p, hsa-miR-1301-3p, hsa-miR-6733-5p, hsa-miR-15a-5p, hsa-miR-4483, hsa-miR-215-5p, hsa-miR-4660, hsa-miR-199b-3p, hsa-miR-103a-3p, hsa-miR-624-3p, hsa-miR-4259, hsa-miR-6809-3p, hsa-miR-26a-2-3p, hsa-miR-616-3p, hsa-miR-1-3p, hsa-miR-30d-3p, hsa-miR-27b-3p, hsa-miR-26a-1-3p, hsa-miR-192-5p, hsa-miR-142-3p, hsa-miR-6719-3p,
hsa-miR-30c-1-3p, hsa-miR-29b-3p, hsa-miR-30a-3p, hsa-miR-424-5p, hsa-miR-106a-3p, hsa-miR-520f-3p, hsa-miR-30c-2-3p, hsa-miR-200b-3p, hsa-miR-450a-1-3p, hsa-miR-92a-3p, hsa-miR-132-3p, hsa-miR-9500, hsa-miR-1227-3p, hsa-miR-3153, hsa-miR-199a-3p, hsa-miR-6832-3p, hsa-miR-1237-5p, hsa-miR-4488, hsa-miR-4437, hsa-miR-10b-5p, hsa-miR-6870-5p, hsa-miR-200c-3p, hsa-miR-4741, hsa-miR-193b-3p, hsa-miR-105-5p,
hsa-miR-130b-5p, hsa-miR-3141, hsa-miR-363-5p, hsa-miR-7109-5p, hsa-miR-34c-5p, hsa-miR-320b, hsa-miR-654-5p, hsa-miR-6879-5p, hsa-miR-7843-5p, hsa-miR-18a-3p, hsa-miR-7111-5p, hsa-miR-3127-5p, hsa-miR-450b-5p, hsa-miR-6833-3p, hsa-miR-1293, hsa-miR-4753-3p, hsa-miR-4675, hsa-miR-30e-3p, hsa-miR-3129-5p, hsa-miR-6803-5p, hsa-miR-4697-5p, hsa-miR-5010-5p, hsa-miR-6769a-5p, hsa-miR-3942-3p, hsa-miR-429,
hsa-miR-4436b-3p, hsa-miR-6751-5p, hsa-miR-6716-5p, hsa-miR-6730-3p, hsa-miR-4526, hsa-miR-4668-5p, hsa-miR-340-5p, hsa-miR-423-5p, hsa-miR-625-5p, hsa-miR-183-3p, hsa-miR-3660, hsa-miR-4699-3p, hsa-miR-26b-5p, hsa-miR-155-5p, hsa-miR-571, hsa-miR-6769b-5p, hsa-miR-5189-3p, hsa-miR-484
